Organism: Mus musculus
Source: miEAA, GO Annotations indirect mature

microRNAs (2):
mmu-miR-30e-5p, mmu-miR-758-3p

microRNA set: positive regulation of cardiac vascular smooth muscle cell differentiation (GO:2000724)
